# Blood expression cluster 2: Dendritic cells - Unknown function

Organism: Homo sapiens
Source: Human Protein Atlas

Genes (342):
TMEM170B, RASGEF1A, ZMIZ1, SH3BP4, MLLT1, MYCL, SNAI1, ZFP91, ATXN1L, H6PD, UPK3A, CLEC10A, IFNAR1, ZNF592, GZF1, DENND4B, IGHV4-34, PLPP7, HNRNPA3, MXRA7, TMT1B, GM2A, PTRHD1, MECOM, ENSG00000274944,
RHBDF2, FBXL19, SRCAP, CIROZ, NCLN, TASL, GSTCD, FAM167A, INO80B, RHOQ, FSTL3, PLCB4, SEC13, FAM221B, TCTN1, APOC1, KIF6, ECHDC1, CCDC88A, CRYBG3, GRK4, HLA-DRB1, ELMOD2, FUOM, CAPN10,
SKAP2, HLA-DRB5, EPHB1, KCNE5, CPED1, PDPK1, RNASE4, ZNF341, TMEM52B, YBX3, TMEM86A, GPX1, HLA-DQA1, LHFPL6, ALCAM, DNAJC4, RASA4, PLP2, DUSP22, MAVS, ACSL3, DPYSL2, SLIRP, PHETA1, TSPAN33,
ASPH, COL8A2, SRGAP2, ZMYM6, ATP2B1, FBXL18, H2BC12L, NREP, RPH3A, C1orf54, ANG, ENSG00000250264, CHCHD2, SDS, MAN2B1, CD1C, SDSL, VPS41, DEGS1, CD1B, DRC10, ANKS1A, DHRS4L2, RAB7B, GRIP1,
NADSYN1, TACC1, ARHGAP27, PTK6, GRHPR, CHCT1, ATXN7L3, PTGR1, ULK1, MYO7B, WDFY4, ZNF366, PMF1, MYZAP, GLCE, NHERF2, KIAA0753, TRIM5, ARID3A, LONRF1, DNAAF9, REL, VPS13B, BTG2, WASHC4,
FKBP15, GSDME, IRGQ, NEGR1, FRMD4B, TMEM9, UBE2J1, CCDC186, FAM193A, HDAC9, DSE, SYNGR1, H3C13, VEZF1, ENSG00000271254, LY86, BRD3, STS, AP3B1, TAOK1, KMT2D, UCK2, ZNF629, KCTD12, RAB34,
SERPING1, TGFBI, ZBTB7C, ZNF562, TFEC, EMP1, ARMCX1, UACA, GNA11, COPRS, CABP1, OLFML3, FZD2, NOTCH2, ATP5MC2, ECM1, DHDDS, LDB1, SNCA, CLEC11A, PKIB, PLEC, TTC8, ZBTB7A, NBPF20,
KLF16, CARS2, KCTD19, TAF10, OAF, SLC27A1, RNASE1, SIPA1L1, PRUNE2, GNG5B, ANKRD65, TRIM3, SLC4A3, ENHO, FABP5, CHMP4B, GGTA1, PABPN1, AHCYL1, PXK, PDIA5, WDR49, HLA-DPB1, CPNE3, CD1E,
CALCRL, CHRAC1, TPCN1, TMSB4Y, STX7, CATSPER2, APP, ATXN3, MEF2A, FAM81A, SLAMF9, TMEM17, CD74, SAT2, MAP2K6, HLA-DQB2, SIPA1L2, TNS3, FOXP2, COMT, GPR33, CTTNBP2NL, EIF4G3, DHRS4, CAVIN3,
ZNF768, CLEC4G, FLT3, LOC128092251, PAPLN, SMTN, LAMTOR1, TVP23A, XCR1, IQSEC2, GXYLT2, CIC, OTULINL, DEPTOR, HLA-DQB1, KLHL5, PON2, NME8, ATF5, ZSWIM6, FCHO1, SNX8, GHRL, ALDH7A1, ENDOV,
RNASE6, CIITA, APH1A, ZP3, SMIM14, SH2B2, HDAC5, DAPP1, IWS1, APBB3, GEM, SCARB1, MTPN, STRN4, TMEM144, POU2F1, NANOG, MLXIP, SLC29A3, TMEM205, SYK, PHACTR1, ANKHD1-EIF4EBP3, UVSSA, UGGT1,
MTMR9, PPY, HPD, MTHFR, NRM, GSAP, CD1A, LRRK1, SFSWAP, DEPP1, PTK2B, KCNQ1, MRC1, ERICH5, GALNT2, NCKAP5L, P2RY6, CACNA1F, TRPM2, IGF2BP3, ZNF100, EIF1AY, CTSG, WDR74, MGST2,
BPNT2, SPOCK3, SLC15A4, CASP10, PLEKHM2, HLA-DPA1, ALDH4A1, CRIP3, TFPI, ARHGAP22, ACTMAP, HLA-DRA, GUCY2C, LPP, TREX1, RRM2B, ENSG00000286165, NFAT5, RAB13, ZNF672, PTOV1, NUDT12, ENSG00000259171, SLC2A9, SNX18,
SMG7, CES1, TIMM13, MMP17, EHF, RASA4B, ENKD1, SPHK1, PRPF19, MFSD2A, PIK3C2A, RNF141, HLA-DMA, PRELID2, PLEKHO1, RMDN2, CD4
